# PMC9414743-NIHMS1797327-supplement-2.xlsx-DEGs-Cluster1 DN

Organism: Homo sapiens
Source: Enrichr library Rummagene signatures
Set type: gene sets mined from supplementary tables of open-access papers
Resource: https://rummagene.com/

Labelled down (465):
ACSL4, ADAM19, ADAM23, ADAM28, ADAMTS18, ADCY5, ADCYAP1, ADD2, ADGRD1, AGPAT4, ALDH1A1, ANK2, ANO5, ANO6, ANP32E, ANXA1, ANXA2, ANXA2P2, APOBEC3B, APOBEC3D, APOBEC3F, APOBEC3G, APOBEC3H, APOL1, APOL2,
APOL6, ARHGAP23, ARHGAP25, ARHGEF2, ARL15, ARL4C, ARMCX1, ARMCX2, ARSJ, ASCL1, ASCL2, ASXL3, ATP1B1, ATP2A3, ATP2B4, B3GNT5, BAALC, BCAT1, BCL2, BDKRB1, BEND7, BEX1, BEX2, BMAL2, BMP7,
BTBD3, CA10, CA8, CACNA2D1, CACNA2D3, CALCA, CAMK1D, CCDC82, CCDC88A, CCL2, CCN6, CCND2, CCNJL, CD200, CDH2, CDKN2A, CDKN2B, CEACAM1, CEACAM5, CEACAM6, CEACAM7, CEMIP, CENPK, CERK, CHGB,
CHI3L1, CHL1, CHST11, CHST9, CIBAR1, CLEC7A, CLSTN2, CNN3, CORO1C, COTL1, CPLX2, CPM, CPNE8, CPT1C, CPVL, CRACD, CRMP1, CRTAC1, CSMD3, CSRNP3, CTHRC1, CTSC, CTSS, CTTNBP2, CXCL17,
CXCR4, CXXC4, DAPP1, DBNDD2, DKK3, DLL3, DMD, DOCK11, DOCK3, DPYSL3, DPYSL5, DTNA, E2F8, EFHD2, EFR3B, ELMO1, ENTPD3, EPB41L3, EPHA7, ETS1, ETV5, EYA1, FAM167A, FBLN2, FERMT1,
FGF9, FHL1, FHL2, FMN2, FOXA2, FRAS1, FSTL5, FYN, FZD10, GABRA3, GALNT12, GALNT14, GALNT6, GAS6, GBP1, GBP2, GBP3, GGH, GJC1, GLDN, GLRB, GLT8D2, GNAO1, GNG2, GNG4,
GPC3, GPC4, GPX2, GPX3, GRIK3, GRM8, GSDMD, GSTP1, GTSF1, HACD4, HDAC9, HEPACAM2, HEY1, HFE, HHEX, HLA-DRA, HMGN5, HOXB2, HOXB5, HOXB6, HOXB7, HOXB8, HOXB9, HOXD10, HOXD13,
HOXD8, HPSE, HSPB8, HTATIP2, ICAM2, ID1, ID4, IFI27, IFI27L1, IFI27L2, IFI44, IFIT1, IFIT1B, IFIT2, IFIT3, IFITM1, IFITM3, IGF2BP1, IGF2BP3, IGFBP5, IGFBP7, INA, INPP5D, INSM1, JAKMIP2,
JAM3, JHY, KCNB2, KCND2, KCNH8, KCNK3, KCTD12, KIF18A, KIF19, KIF1A, KIT, KLF12, KLHL14, KLK10, KLK11, KLK12, KRT5, KRT80, L3MBTL4, LAMP3, LAPTM4B, LGALS3BP, LGI2, LHFPL6, LHX2,
LMCD1, LMO3, LRP4, LY96, LYPD1, LZTS1, MACC1, MAGEA1, MAGEA10, MAGEA11, MAGEA12, MAGEA2, MAGEA2B, MAGEA3, MAGEA4, MAGEA6, MAGEA8, MAGEA9, MAGEA9B, MAL, MAPRE2, MARK1, MATN2, MBNL2, MCAM,
MCOLN3, MCTP1, MET, MMP16, MNDA, MRAP2, MTSS1, MUC15, MX1, MX2, MYOF, NAV2, NCALD, NCAM1, NEB, NELL1, NETO2, NEXMIF, NFASC, NFATC2, NHS, NKAIN2, NKX2-1, NLRP1, NMI,
NNT, NOL4, NPTX1, NR2F1, NR3C1, NRCAM, NTF3, NTN1, NUAK1, OAS1, OAS2, OAS3, OLFML3, OSBPL3, PAM, PCDH9, PDGFC, PDLIM1, PEG10, PELI2, PGAP1, PGBD5, PGM2L1, PHLDA1, PLCG2,
PLCL2, PLEKHG1, PLEKHH2, PLP2, PLPP2, PLSCR1, PLXND1, PMAIP1, PNMA3, PNMA5, POF1B, PPP1R14C, PPP4R4, PROX1, PRPH2, PSG1, PSG3, PSG4, PSG6, PSG7, PSG8, PSG9, PSMB8, PYHIN1, QSER1,
RAB34, RABGAP1L, RBBP8, RBMS1, RECQL, RET, RFTN1, RGS1, RGS17, RIBC2, RIMBP2, RIMKLB, RIMS2, RND3, RNF182, RNF183, ROBO1, RTP4, S100A14, S100A2, S100A4, S100A6, S100A9, SAMD12, SAMD9L,
SATB1, SCG2, SCG3, SCG5, SCIN, SCN2A, SCN3A, SDR16C5, SEL1L3, SEMA3A, SEMA3D, SERPINB1, SERTAD4, SFN, SFRP1, SH3BGRL, SH3BP5, SH3GL2, SKAP1, SLC24A3, SLC36A4, SLC43A3, SLC6A20, SLCO1B1, SLCO1B3,
SLCO1B7, SLCO3A1, SLFN11, SLFN13, SLIT2, SLITRK3, SLITRK6, SLPI, SMC1B, SMPD3, SNAP25, SNCAIP, SORL1, SOX2, SP140, SP140L, SPRR1A, SPX, SSX1, SSX2, SSX2B, SSX3, SSX4, SSX4B, SSX5,
SSX6P, SSX7, SSX8P, SSX9P, ST18, ST6GAL2, ST6GALNAC2, STAP1, STK32A, STK33, STOX2, SULT1C2, SV2A, SV2B, SYN2, SYT1, SYT11, SYT13, TAFA5, TAGLN2, TAGLN3, TCF4, TEAD1, TFCP2L1, TGFBI,
THBD, TIAM1, TLR4, TMEM154, TMEM158, TMEM163, TMEM47, TMPRSS13, TMPRSS3, TMPRSS4, TMTC1, TNC, TNIK, TOP2A, TOX, TRIM38, TRIM9, TSPAN12, TSPAN2, TTC39B, TUBA1A, TUBB2B, UBASH3B, UBE2L6, UBXN10,
UCHL1, UCP2, UGT2A3, UGT8, UHRF1, WDR72, WFDC2, WSCD1, XAF1, XCL1, XCL2, XYLT1, ZMAT4, ZNF711, ZNF750

Study: PMC9414743
